Organism: Rattus norvegicus
Source: Gene Ontology annotations
Aspect: molecular function
Evidence codes: ISO sequence orthology

Genes annotated directly (1):
- Nit1 (nitrilase 1): enables, ISO

GO term: [acetyl-CoA carboxylase]-phosphatase activity
Catalysis of the reaction: [acetyl-CoA carboxylase]-phosphate + H2O = [acetyl-CoA carboxylase] + phosphate.
Identifier: GO:0050406
Parent terms: is a phosphoprotein phosphatase activity
